Organism: Caenorhabditis elegans
Source: Alliance of Genome Resources curated wild-type expression

Genes expressed here (2):
- elt-6 (Transcription factor elt-6): (Nematoda Life Stage, in situ reporter) PMID:11532911
- egl-18 (Putative transcription factor egl-18): (Nematoda Life Stage, in situ reporter) PMID:11532911

Structure: ABalppaappa
embryonic cell
Identifier: WBbt:0006293
Parent terms: is a apoptotic cell; is a embryonic cell
